Organism: Gallus gallus
Source: Gene Ontology annotations
Aspect: molecular function
Evidence codes: IEA electronic annotation; IMP mutant phenotype

Genes annotated directly (2):
- C1QA (complement C1q A chain): enables, IEA
- SPINK7 (serine peptidase inhibitor, Kazal type 7 (putative)): enables, IMP PMID:11944924

GO term: IgG binding
Binding to an immunoglobulin of an IgG isotype.
Identifier: GO:0019864
Parent terms: is a immunoglobulin binding
